Gene set: vesicle localization
Species: Danio rerio
Database: FishEnrichr library Phenotype GeneRIF
Set type: genes linked to the term through PubMed papers that mention both

Genes (15):
192346 bbs7 cc2d2a cfap53 crb1 crb2a crb2b pals1a pcsk5a pcsk5b prickle2b rab8a rln1 wwtr1 yap1
